Disease: Mesothelioma
Species: Homo sapiens
Database: DisGeNET, all sources
UMLS: C0025500
Class: Neoplastic Process

Score 0.3 or more (42):
CDKN2A BAP1 MSLN EGFR NF2 SPP1 FGF2 MUC1 RASSF1 MTOR GPC3 IFNG SOD2 ITLN1 CDKN1B EGR1 ESR1 FGF1 FHIT GDF10 GSTM1 PDGFA PGR MYO18B APC
CAT CDH1 DIO2 GSN NME2 SYK TP53 TXNRD1 XRCC1 XRCC3 PUF60 JMJD6 EID1 SLC6A20 PDGFC PPP1R14A ZNF667-AS1

Score 0.1 to 0.3 (8):
CDKN2B WT1 BCL10 CALB2 CTNNB1 MDM2 CD274 H3P10

Score below 0.1, mostly text-mined (510):
MTAP, MET, BCL2, CEACAM5, CTLA4, HGF, VEGFA, AKT1, CASP3, MAPK1, TYMS, LINC01194, AQP1, CD44, DPP4, EPHB2, GJA1, HMGB1, MMP9, PIK3CA, PIK3CB, PIK3CD, PIK3CG, MAPK7, PTEN,
REN, STAT3, TXN, VIM, PDPN, BIRC5, APRT, ASS1, BRCA1, CDK2, CDK4, CEACAM3, CEACAM7, CLDN4, CYP19A1, EGF, EIF4A2, EIF4E, EIF4G1, ETFA, FOLR1, GLI1, IFI27, IFNB1, IGF1,
IGF1R, KRT5, MFAP1, MMP2, ABCC1, MAPK3, PSG2, PSMD9, CCL2, NKX2-1, TNFSF10, ZNRD2, DCTN6, TMED7, KRT20, MARCKSL1, TICAM2, LIAT1, TMED7-TICAM2, H3P23, ACACA, PARP1, ALK, ANGPT1, XIAP,
ATP6V1E1, AXL, CCND1, CA9, TNFRSF8, CD40, CD74, CDKN1A, ABCC2, COL11A2, CSF1R, CTAG1B, CCN2, NQO1, DVL3, EPHB4, EZH2, FGFR1, FOLR2, XRCC6, GABPA, GCLM, HMOX1, IL6, KDR,
KRAS, STMN1, MCL1, CD46, MDK, MMP14, NFE2L2, NOTCH1, PDGFB, ABCB1, PIM1, HTRA1, PSMD8, PTGS2, RBL2, SDC1, SFRP1, SFRP4, SLC2A1, SLC5A5, SP1, SRC, SSAV1, TERT, TGFBI,
THY1, TM7SF2, TTF1, VHL, PAX8, CUL4A, TP63, BMS1, YAP1, HPSE, SUB1, METAP2, WIF1, GDE1, USE1, WLS, MINDY4, MUC16, SLC46A1, CTAG1A, COPD, MIR182, MIR183, ABCA1, ABCA2,
ACTB, ADA, ADAM10, ADM, ADRA1A, ADRA2B, ALCAM, ALDH1A1, ALOX12, ALOX5, ALOX15, ANGPT2, ANXA4, BIRC3, BMAL1, ARR3, BAK1, BAX, BMP2, BMP6, BRAF, BRCA2, BRS3, BST1, TSPO,
VPS51, DDR1, CALM1, CALM2, CALM3, CALR, CASP9, CASR, KRIT1, CD247, CD14, CD40LG, CD68, CD70, CDK7, CDKN1C, CHEK1, CHRM3, COPA, COX8A, CLDN3, HAPLN1, MAPK14, CSF1, VCAN,
CSPG4, CXADR, DCX, AKR1C1, AKR1C2, DLD, SLC26A2, E2F1, TYMP, S1PR1, EDNRA, EPHA2, ELAVL1, EPO, EPOR, ERBB2, ERBB3, ERBB4, ERCC1, ESR2, ETS2, EWSR1, F2R, F3, F8,
FANCD2, FAP, EFEMP1, FGF4, FGFR2, FOXO1, MLANA, FLNB, FLT1, FLT4, FOLR3, FRZB, FUT4, FYN, GATA3, GBP1, GJA5, GLB1, GCLC, GPC1, GPI, GPER1, GPR42, GRN, HDAC1,
HDAC2, HIF1A, SLC29A2, HOXA1, HOXA7, HOXA9, HOXA10, HOXB4, HOXB9, HSPA4, HSPA5, HTC2, TNC, ICAM1, IFNA1, IFNA13, IGF2, IGFBP2, IL1A, IL1B, IL4, CXCL8, IL13RA2, CXCL10, ITGB3,
KISS1, KIT, KIF25, KIF22, KRT19, L1CAM, LGALS3, LGALS9, LTBP2, LTBP3, LYN, EPCAM, SMAD3, MC1R, MCAM, MDM4, KITLG, MITF, MKI67, MPST, MPZ, MRC1, MSH3, MUC2, MYOD1,
MYOG, PPP1R12A, NOS3, NOTCH2, NT5E, NTS, NTSR1, PEBP1, SERPINE1, PAX5, PCNA, PDGFRB, PIK3R1, PIK3R2, PLA2G4A, PLAT, PLAU, PLG, PLXNA1, POMC, POU1F1, PRKAR1A, PRKCA, PRKCB, PRKCD,
PKN1, MAPK8, MAP2K1, MAP2K5, PTK2, RAN, RELA, REV3L, RFC1, RPE65, S100A4, S100A9, SDC2, SHH, SLC19A1, SLC20A1, SLC20A2, SNAI2, SMARCB1, SMO, SPG7, SSTR4, ST14, STAT1, AURKA,
TAT, TBXAS1, ZEB1, TCN2, TEK, TFPI, TGFA, TGM2, TLE1, TLR3, TNF, TNXB, TPBG, TRIP6, TSC1, TSC2, TYROBP, UVRAG, VCAM1, VEGFC, WNT2, WNT7A, YY1, SCLC1, CSRP3,
FOSL1, USO1, AKR1C3, ABCC3, TNFRSF18, TNFRSF10B, TNFRSF10A, FGF18, CFLAR, NR1I2, ARHGEF7, SPHK1, TNFSF18, SOCS3, CBFA2T2, EBAG9, LPAR2, DCLK1, CD163, SELENOF, ABCG2, NCR1, ROCK2, NAPSA, ABCG1,
HDAC9, ZEB2, SETDB1, NR1I3, SCO2, GJC1, ABCC5, ACTR1A, PDZK1IP1, MPHOSPH6, TRIM13, ABCC4, CDK2AP2, ABCA8, NOD1, PIAS3, NXF1, PROCR, MRPL28, CXCR6, CKAP4, IL24, KLK11, RPP14, TUSC2,
GABARAP, DKK1, PPRC1, PPP1R13B, ABCA5, PRAME, SEC14L2, PSD4, SMUG1, CADM1, POT1, WWTR1, GREM1, ANKRD1, LSM1, HPGDS, SGSM3, LAMTOR2, SETD2, NXT1, ZDHHC8, OBP2A, EFEMP2, ARHGEF3, SCARA3,
NSG2, SF3B6, PPP1R12C, MARCHF1, ASXL2, LIMS2, ACKR3, TWSG1, AVEN, SALL4, KLHL1, SLC7A14, GAS5, VSIR, NOD2, AHNAK, FSD1, SLC52A2, CAMKMT, PDGFD, CD276, SETD7, FSD1L, TRAF7, PCGF5,
PROK1, KISS1R, HAVCR2, CHRFAM7A, MTDH, DTD1, MARS2, LIMS3, PRRT2, AZIN2, NLRP3, ESCO1, PWAR1, PLB1, LRRN4, IL4I1, GADL1, ABCB5, MUC21, MIRLET7B, MIR126, MIR214, MIR215, MIR25, MIR29C,
MIR31, SCFV, CXADRP1, PRB2, SYCE1L, TRAP, LIMS4, DDH2, H3P9, H3P8
